# regulation of microtubule depolymerization

Organism: Canis lupus familiaris
Source: Gene Ontology annotations
Aspect: biological process
Evidence codes: IBA biological aspect of ancestor; IEA electronic annotation

Any process that modulates the frequency, rate or extent of microtubule depolymerization.

Genes annotated directly (4):
- KIF21A (kinesin family member 21A): involved in, IEA
- MAP1A (microtubule associated protein 1A): involved in, IEA
- MAP1B (microtubule associated protein 1B): involved in, IBA; IEA
- MAP1S (microtubule associated protein 1S): involved in, IBA; IEA

Further genes annotated to more specific terms (20):
- TTBK2 (tau tubulin kinase 2)
- APC2 (APC regulator of WNT signaling pathway 2)
- ARHGEF2 (Rho/Rac guanine nucleotide exchange factor 2)
- SPAST (spastin)
- CKAP2 (cytoskeleton associated protein 2)
- ATXN7 (ataxin 7)
- CAMSAP3 (calmodulin regulated spectrin associated protein family member 3)
- CLASP2 (cytoplasmic linker associated protein 2)
- MAPT (microtubule associated protein tau)
- APC (APC regulator of WNT signaling pathway)
- MAP4 (microtubule associated protein 4)
- CAMSAP1 (calmodulin regulated spectrin associated protein 1)
- NAV3 (neuron navigator 3)
- CLASP1 (cytoplasmic linker associated protein 1)
- KATNB1 (katanin regulatory subunit B1)
- CAMSAP2 (calmodulin regulated spectrin associated protein family member 2)
- BMERB1 (bMERB domain containing 1)
- TPX2 (TPX2 microtubule nucleation factor)
- MAP2 (microtubule associated protein 2)
- STMN2 (stathmin 2)

Identifier: GO:0031114
Synonyms: regulation of microtubule disassembly
Parent terms: is a regulation of microtubule polymerization or depolymerization; is a regulation of protein depolymerization; is a regulation of supramolecular fiber organization
Regulates: regulates microtubule depolymerization
Child terms with annotated genes: negative regulation of microtubule depolymerization (19); positive regulation of microtubule depolymerization (3)
